Fanconi anemia complementation group I
Drosophila melanogaster, Alliance of Genome Resources disease annotations

A Fanconi anemia that has material basis in homozygous or compound heterozygous mutation in the FANCI gene on chromosome 15q26.

Identifier: DOID:0111091
Synonyms: FANCI; FANCI-related disorder
Parent terms: is a autosomal recessive disease; is a Fanconi anemia
Evidence codes: IEA electronic annotation

Associated genes (1):
- FANCI (Fanconi anemia complementation group I): implicated via orthology, IEA based on FANCI (Hsa)
